Organism: Rattus norvegicus
Source: SMPDB, Enrichment Map gene sets
Note: members projected from human orthologs

Genes (39):
- Abcc8 (ATP binding cassette subfamily C member 8)
- Abcc9 (ATP binding cassette subfamily C member 9)
- Adrb1 (adrenoceptor beta 1)
- Atp1a1 (ATPase Na+/K+ transporting subunit alpha 1)
- Atp1a2 (ATPase Na+/K+ transporting subunit alpha 2)
- Atp1a3 (ATPase Na+/K+ transporting subunit alpha 3)
- Atp1a4 (ATPase Na+/K+ transporting subunit alpha 4)
- Atp1b1 (ATPase Na+/K+ transporting subunit beta 1)
- Atp1b2 (ATPase Na+/K+ transporting subunit beta 2)
- Atp1b3 (ATPase Na+/K+ transporting subunit beta 3)
- Atp2a2 (ATPase sarcoplasmic/endoplasmic reticulum Ca2+ transporting 2)
- Cacna1c (calcium voltage-gated channel subunit alpha1 C)
- Cacna1g (calcium voltage-gated channel subunit alpha1 G)
- Cacna1h (calcium voltage-gated channel subunit alpha1 H)
- Cacna2d2 (calcium voltage-gated channel auxiliary subunit alpha2delta 2)
- Cacnb1 (calcium voltage-gated channel auxiliary subunit beta 1)
- Chrm2 (cholinergic receptor, muscarinic 2)
- Dlg1 (discs large MAGUK scaffold protein 1)
- Fxyd2 (FXYD domain-containing ion transport regulator 2)
- Hcn4 (hyperpolarization activated cyclic nucleotide-gated potassium channel 4)
- Kcna5 (potassium voltage-gated channel subfamily A member 5)
- Kcnd3 (potassium voltage-gated channel subfamily D member 3)
- Kcne1 (potassium voltage-gated channel subfamily E regulatory subunit 1)
- Kcne2 (potassium voltage-gated channel subfamily E regulatory subunit 2)
- Kcnh2 (potassium voltage-gated channel subfamily H member 2)
- Kcnj11 (potassium inwardly-rectifying channel, subfamily J, member 11)
- Kcnj2 (potassium inwardly-rectifying channel, subfamily J, member 2)
- Kcnj3 (potassium inwardly-rectifying channel, subfamily J, member 3)
- Kcnj4 (potassium inwardly-rectifying channel, subfamily J, member 4)
- Kcnj5 (potassium inwardly-rectifying channel, subfamily J, member 5)
- Kcnj8 (potassium inwardly-rectifying channel, subfamily J, member 8)
- Kcnk1 (potassium two pore domain channel subfamily K member 1)
- Kcnq1 (potassium voltage-gated channel subfamily Q member 1)
- Prkaca (protein kinase cAMP-activated catalytic subunit alpha)
- Scn5a (sodium voltage-gated channel alpha subunit 5)
- Slc8a1 (solute carrier family 8 member A1)
- Snta1 (syntrophin, alpha 1)
- Sntb1 (syntrophin, beta 1)
- Tpm2 (tropomyosin 2)

Pathway: Betaxolol Action Pathway
Identifier: SMP0000299
